Aspartate aminotransferase measurement
Homo sapiens, DisGeNET, all sources

UMLS: C0201899
Class: Laboratory Procedure

Score 0.1 to 0.3 (57):
ABCA4, ALDH2, C9, CACNB2, CD36, CSF1, DAB2, FCGRT, B4GALT1, GOT1, GOT2, MRC1, NOTCH4, PON1, PPP2R2A, PTPRD, SP4, VARS1, STAM, SHOC2, ABCB11, PUM3, CELF2, CHL1, HBS1L,
PPP1R17, TRAFD1, ADAMTS6, NMNAT2, RGL1, CUX2, PANX1, ABTB2, CNNM1, PDE7B, RBMS3, SLC35F2, HPSE2, EFHD1, KCNIP4, PNPLA3, AKNA, SPATA31H1, AGBL4, OSBPL5, C8orf34, TMEM132D, ANO4, ACMSD, ZNF827,
KHDRBS2, ST6GALNAC3, PDCD4-AS1, HECTD4, RABL3, CCNT2-AS1, LINC02306
